Organism: Rattus norvegicus
Source: miEAA, SM2miR mature

microRNAs (1):
- rno-miR-34a-5p

microRNA set: Deoxycholic acid
